Organism: Xenopus tropicalis
Source: Gene Ontology annotations
Aspect: cellular component
Evidence codes: IBA biological aspect of ancestor; IEA electronic annotation

Genes annotated directly (3):
- zcchc7 (zinc finger, CCHC domain containing 7): part of, IBA
- tent4b (terminal nucleotidyltransferase 4B): part of, IBA
- mtrex (Mtr4 exosome RNA helicase): part of, IEA; IBA

GO term: TRAMP complex
A multiprotein complex having distributive polyadenylation activity of a variety of RNA substrates including hypomodified and incorrectly folded tRNAs, pre-snRNAs, pre-snoRNAs, incorrectly spliced or processed pre-mRNAs, cryptic unstable transcripts (CUTs), pre-rRNAs and rRNA fragments released as part of rRNA processing. In S. cerevisiae, the complex consists of either Pap2 (also known as Trf4) or Trf5, Air1 or Air2, and Mtr4, and is involved in RNA 3'-end processing and in RNA surveillance and quality control.
Identifier: GO:0031499
Parent terms: is a nuclear protein-containing complex
